Organism: Mus musculus
Source: MSigDB 2026.2.Mm, Mammalian Phenotype Ontology

Members (25):
- Slc6a4 (solute carrier family 6 (neurotransmitter transporter, serotonin), member 4)
- Slc6a8 (solute carrier family 6 (neurotransmitter transporter, creatine), member 8)
- Maged1 (MAGE family member D1)
- Tnf (tumor necrosis factor)
- Th (tyrosine hydroxylase)
- Gstm1 (glutathione S-transferase, mu 1)
- Slc17a3 (solute carrier family 17 (sodium phosphate), member 3)
- Taar1 (trace amine-associated receptor 1)
- Slc6a3 (solute carrier family 6 (neurotransmitter transporter, dopamine), member 3)
- Cmya5 (cardiomyopathy associated 5)
- Pah (phenylalanine hydroxylase)
- En2 (engrailed 2)
- Mpst (mercaptopyruvate sulfurtransferase)
- Foxp2 (forkhead box P2)
- Tdo2 (tryptophan 2,3-dioxygenase)
- Apba2 (amyloid beta precursor protein binding family A member 2)
- Gpr88 (G-protein coupled receptor 88)
- Lrp5 (low density lipoprotein receptor-related protein 5)
- Adgrl3 (adhesion G protein-coupled receptor L3)
- Cdk5r1 (cyclin dependent kinase 5, regulatory subunit 1)
- Fyn (Fyn proto-oncogene, Src family tyrosine kinase)
- Arhgef10 (Rho guanine nucleotide exchange factor 10)
- Stx1a (syntaxin 1A (brain))
- Maoa (monoamine oxidase A)
- Ube3a (ubiquitin protein ligase E3A)

Gene list: MP_INCREASED_SEROTONIN_LEVEL
increase in the amount of biochemical messenger and regulator, found in the CNS, gastrointestinal tract, and produced by platelets that mediates neurotransmission, gastrointestinal motility, hemostasis, and cardiovascular integrity
Exact source: MP:0010069
